# U2 snRNA binding

Organism: Danio rerio
Source: Gene Ontology annotations
Aspect: molecular function
Evidence codes: IBA biological aspect of ancestor; IEA electronic annotation

Binding to a U2 small nuclear RNA (U2 snRNA).

Genes annotated directly (3):
- snrpa1 (small nuclear ribonucleoprotein polypeptide A'): enables, IEA; IBA
- sf3b3 (splicing factor 3b, subunit 3): enables, IBA
- coil (coilin p80): enables, IBA

Identifier: GO:0030620
Parent terms: is a snRNA binding
